Organism: Homo sapiens
Source: ChEA3 tissue library, brain
Content: genes co-expressed with the factor in samples of this tissue

Co-expressed genes (300):
CSNK1A1, ANKRD10, NUSAP1, TLK1, SRSF6, MAPK1IP1L, IGDCC4, PAFAH1B2, SRSF3, SNRPGP10, BARD1, PPP1CB, MMS22L, ZNF286A, CASP2, CHP1, TMEM33, NUP107, TMEM209, DCLRE1C, EIF4E, CNOT9, ARID2, CKS2, NUP43,
NHSL1, THRAP3, FANCD2, MTPAP, HMGB1, C6orf62, THUMPD1, TECRL, ANGPTL1, XRRA1, RO60, POGLUT1, MAP3K1, SDCBP, LDHAL6CP, LSM12, SRSF10, LCLAT1, CAPZA1, ANP32E, DDX5, AEBP2, SOX4, PLEKHH2, CENPK,
RDH16, TCF12, UBE2G1, H2AZ1, HIBCH, CDCA7, SRP9, HAT1, RRM1, CDK1, SLC35F1, GGNBP1, NUDT19, SALL3, SYNE2, TMEM41B, RANBP17, GNAI3, AASS, KNL1, EYA3, MIER1, NDC80, PAICS, TOR1AIP2,
ESCO2, TOP2A, RP11-572P18.1, C18orf54, HELLS, MARCKS, ZNF43, TRA2A, THOC2, KLHL28, WEE1, PPP6R3, KPNA2, ZNF714, PRIM1, EFCAB3, REEP3, CPSF3, RP11-153M7.3, SUPT16H, LDHB, MCOLN3, ABCA1, FAM76A, KIF11,
SET, CCNB1, WTAP, TMEM236, AC022182.2, ASPM, PCLAF, SINHCAF, ING3, PATE4, KIF18A, NBPF14, ADNP, SAR1A, ARF6, SLX4IP, RAD51AP1, RP11-234B24.6, ORC3, BAG4, HMGB2, CBR4, REST, FAM111A, HMGN2,
UBE2W, CENPN, TSPAN6, SRGAP2C, KIF20B, ZFHX4, LBR, ZNF85, FANCI, POLQ, CRB1, ZNF280B, REV3L, MOB1A, POGZ, PTBP2, FANCL, NBPF10, SLC22A25, HTRA4, AC092881.1, KIF23, FAM111B, RND3, ETNK1,
CBX5, ANKRD20A19P, NCAPG, SGO2, XRCC5, PAN3, RAD54B, IAH1, ITGB3BP, TRIM59, ACSM2A, TTK, DCP2, MMADHC, BRCA2, ZNF253, ZGRF1, AP002962.1, DBF4, EYS, CTC-359D24.3, NEMP1, ZNF660, TCF23, MPHOSPH9,
ZNF662, ERO1A, CHD1, LINC02898, BUB1, ADGRE2, CDK6, SOX6, MELK, C3orf70, SLC5A1, ZMYM1, TGFBR1, GLYATL1, RBMX, RBBP4P1, NXNL2, PSMA2, CCNB2, CASP14, MORF4L1, BNIP3L, ITGB8, ECT2, TGIF1,
RP4-635E18.9, AC008072.1, SRGAP2B, CSRP2, BLM, C9orf72, SARNP, ZNF22, UBE2T, NUP37, ANKRD45, BRIP1, SFTA3, BNIP3P17, RP1-76C18.1, RBPJ, CCNC, PGM3, STRN3, DDX47, ALG8, ANKHD1, PSMA4, PSMD11, RARS2,
MCM3, CHD7, MRPL50, PSMB5, TOB1, RFTN2, RP11-793H13.12, HCAR1, DYNAP, NONO, SLFN12L, ILF2, KCNE1, EIF2S3, OCLN, CCND2, TMSB15A, ZNF781, FANCM, PDE6A, PHIP, AKR1B15, SKIDA1, SLC30A2, PTTG1,
UBA6, TMPO, GTF2E1, CDC123, BEST3, NPAP1, SULT1C5P, SBNO1, CTCFL, CHURC1-FNTB, C1orf56, BZW1, HSPE1-MOB4, PGGT1B, NEDD1, EML4, PARP15, NUP155, UGT2A1, ZNF410, MAD2L1, NUF2, ADH4, TEX35, HTN1,
MTERF1, CLEC4C, DERL2, BIRC5, VNN3P, ZNF518B, ATAD5, MSH2, PARPBP, LCOR, TIA1, MRPL42, CKAP2, B3GALT1, HSD17B2, OSTC, ZNF284, GLCCI1, PRPF40A, STXBP4, SPDYE2, TCF4, STIL, AKAP13, PDS5B

Transcription factor: ZNF93 (zinc finger protein 93)
